EMDT
Homo sapiens, DGIdb

Targets (6):
- HTR1A (5-hydroxytryptamine receptor 1A): agonist; GuideToPharmacology
- HTR1D (5-hydroxytryptamine receptor 1D): agonist; GuideToPharmacology
- HTR1E (5-hydroxytryptamine receptor 1E): agonist; GuideToPharmacology
- HTR5A (5-hydroxytryptamine receptor 5A): agonist; GuideToPharmacology
- HTR6 (5-hydroxytryptamine receptor 6): agonist; GuideToPharmacology
- HTR7 (5-hydroxytryptamine receptor 7): agonist; GuideToPharmacology
